# chondroitin sulfate proteoglycan catabolic process

Organism: Bos taurus
Source: Gene Ontology annotations
Aspect: biological process
Evidence codes: IBA biological aspect of ancestor; IEA electronic annotation

The chemical reactions and pathways resulting in the breakdown of chondroitin sulfate proteoglycans, which consist of a core protein linked to a chondroitin sulfate glycosaminoglycan. The chondroitin sulfate chain is composed of the repeating disaccharide unit beta-(1,4)-D-glucuronic acid-beta-(1,3)-N-acetyl-D-galactosamine, the latter of which can be O-sulfated.

Genes annotated directly (4):
- HYAL1 (hyaluronidase 1): involved in, IEA
- LOC101904377 (beta-glucuronidase-like): involved in, IBA
- GALNS (galactosamine (N-acetyl)-6-sulfatase): involved in, IEA
- HYAL4 (hyaluronidase 4): involved in, IEA

Identifier: GO:0030207
Synonyms: chondroitin sulfate breakdown; chondroitin sulfate catabolism; chondroitin sulfate degradation; chondroitin sulphate catabolic process; chondroitin sulphate catabolism
Parent terms: is a proteoglycan catabolic process; is a chondroitin sulfate proteoglycan metabolic process
